Organism: Mus musculus
Source: miEAA, GO Annotations indirect mature

microRNAs (74):
mmu-miR-1192, mmu-miR-124-3p, mmu-miR-124-5p, mmu-miR-1251-5p, mmu-miR-126a-5p, mmu-miR-140-5p, mmu-miR-142a-5p, mmu-miR-145a-5p, mmu-miR-146a-5p, mmu-miR-154-5p, mmu-miR-155-5p, mmu-miR-15a-5p, mmu-miR-17-5p, mmu-miR-182-5p, mmu-miR-183-5p, mmu-miR-185-5p, mmu-miR-190a-5p, mmu-miR-1912-3p, mmu-miR-1943-5p, mmu-miR-1958, mmu-miR-19a-3p, mmu-miR-1a-3p, mmu-miR-1b-3p, mmu-miR-200a-3p, mmu-miR-202-3p,
mmu-miR-202-5p, mmu-miR-203-5p, mmu-miR-20a-5p, mmu-miR-210-3p, mmu-miR-212-5p, mmu-miR-24-3p, mmu-miR-26a-5p, mmu-miR-296-3p, mmu-miR-3086-3p, mmu-miR-30e-5p, mmu-miR-3108-5p, mmu-miR-324-3p, mmu-miR-329-3p, mmu-miR-338-3p, mmu-miR-340-5p, mmu-miR-343, mmu-miR-344d-3p, mmu-miR-344e-3p, mmu-miR-3473a, mmu-miR-3473c, mmu-miR-362-3p, mmu-miR-362-5p, mmu-miR-363-3p, mmu-miR-369-3p, mmu-miR-374b-5p,
mmu-miR-410-3p, mmu-miR-425-5p, mmu-miR-434-3p, mmu-miR-466f-3p, mmu-miR-466i-3p, mmu-miR-466l-3p, mmu-miR-494-3p, mmu-miR-495-3p, mmu-miR-5046, mmu-miR-5098, mmu-miR-541-5p, mmu-miR-669a-3-3p, mmu-miR-669a-3p, mmu-miR-669f-3p, mmu-miR-669o-3p, mmu-miR-680, mmu-miR-690, mmu-miR-695, mmu-miR-712-5p, mmu-miR-741-3p, mmu-miR-758-3p, mmu-miR-882, mmu-miR-9-5p, mmu-miR-92a-3p

microRNA set: mesenchymal cell proliferation (GO:0010463)
